Organism: Homo sapiens
Source: Enrichr library Virus-Host PPI P-HIPSTer 2020
Set type: human proteins that interact, or are predicted to interact, with a virus or viral protein
Resource: http://phipster.org/

Genes (25):
- YWHAG (tyrosine 3-monooxygenase/tryptophan 5-monooxygenase activation protein gamma)
- SUMO2 (small ubiquitin like modifier 2)
- SQSTM1 (sequestosome 1)
- BAG3 (BAG cochaperone 3)
- NPM1 (nucleophosmin 1)
- GRB2 (growth factor receptor bound protein 2)
- YWHAZ (tyrosine 3-monooxygenase/tryptophan 5-monooxygenase activation protein zeta)
- SRC (SRC proto-oncogene, non-receptor tyrosine kinase)
- STAT3 (signal transducer and activator of transcription 3)
- ITGA4 (integrin subunit alpha 4)
- DUT (deoxyuridine triphosphatase)
- FN1 (fibronectin 1)
- YWHAH (tyrosine 3-monooxygenase/tryptophan 5-monooxygenase activation protein eta)
- SFN (stratifin)
- YWHAB (tyrosine 3-monooxygenase/tryptophan 5-monooxygenase activation protein beta)
- EP300 (EP300 lysine acetyltransferase)
- TTN (titin)
- LILRB2 (leukocyte immunoglobulin like receptor B2)
- LILRB1 (leukocyte immunoglobulin like receptor B1)
- STAT1 (signal transducer and activator of transcription 1)
- YWHAQ (tyrosine 3-monooxygenase/tryptophan 5-monooxygenase activation protein theta)
- VCAM1 (vascular cell adhesion molecule 1)
- ERVK-9 (endogenous retrovirus group K member 9)
- YWHAE (tyrosine 3-monooxygenase/tryptophan 5-monooxygenase activation protein epsilon)
- TP53 (tumor protein p53)

Gene list: Yaba-like disease virus 17L protein (gene: 17L)
